Liocarcinus marmoreus: curated Gene Ontology annotations
Source: UniProt-GOA
Evidence codes: IDA direct assay

extracellular region (cellular component, GO:0005576)
- P84769 (Pseudohemocyanin): located in, IDA
